# keratosis palmoplantaris striata 2

Organism: Homo sapiens
Source: Rat Genome Database disease ontology annotations
Evidence codes: EXP inferred from experiment; IAGP association of genotype and phenotype

A keratosis palmoplantaris striata that is characterized by linear hyperkeratosis of the palms, which is particularly evident in affected individuals who perform manual labor and that has material basis in heterozygous mutation in the DSP gene on chromosome 6p24.

Genes annotated directly (1):
- DSP (desmoplakin): EXP from CTD; IAGP from ClinVar; IAGP from OMIM; 14 more

Identifier: DOID:0081109
Synonyms: Keratoderma, Palmoplantar, Striate Form II; Keratosis Palmoplantaris Striata II; KPPS2; PPKS2; SPPK2; Striate Palmoplantar Keratoderma II
Parent terms: is a autosomal dominant disease; is a keratosis palmoplantaris striata
